Organism: Rattus norvegicus
Source: Alliance of Genome Resources disease annotations
Evidence codes: IEA electronic annotation

Associated genes (1):
- Csf1r (colony stimulating factor 1 receptor): implicated via orthology, IEA based on CSF1R (Hsa)

Disease: adult-onset leukoencephalopathy with axonal spheroids and pigmented glia
A leukodystrophy that is characterized by progressive dementia, apraxia, apathy, impaired balance, parkinsonism, spasticity and epilepsy and has material basis in heterozygous mutation in the CSF1R gene on chromosome 5q32.
Identifier: DOID:0080523
Synonyms: adult-onset leukodystrophy with neuroaxonal spheroids; ALSP; autosomal dominant leukoencephalopathy with neuroaxonal spheroids; familial dementia, Neumann type; familial progressive subcortical gliosis; GLIOSIS, FAMILIAL PROGRESSIVE SUBCORTICAL
Parent terms: is a autosomal dominant disease; is a leukodystrophy; is a Leukoencephalopathies
